Compound: CHEBI:2423
Species: Homo sapiens
Database: DSigDB
Evidence: PubChem bioassay activity

Targets (1):
- TDP1 (tyrosyl-DNA phosphodiesterase 1): Potency 1.1251 uM; Potency 1.2624 uM
